# Holliday junction helicase complex

Organism: Escherichia coli K-12
Source: Gene Ontology annotations
Aspect: cellular component
Evidence codes: IBA biological aspect of ancestor; IDA direct assay; IEA electronic annotation; IPI physical interaction

A DNA helicase complex found at Holliday junctions where the helicase activity is involved in the migration of the junction branch point. The best-characterized example is the E. coli RuvAB complex, in which a hexamer of RuvB subunits possesses helicase activity that is modulated by association with RuvA.

Genes annotated directly (3):
- recG (ATP-dependent DNA helicase RecG): part of, IDA PMID:8428576
- ruvA (Holliday junction branch migration complex subunit RuvA): part of, IDA PMID:1617728; IPI PMID:8433990; IEA
- ruvB (Holliday junction branch migration complex subunit RuvB): part of, IPI PMID:8433990; IBA

Identifier: GO:0009379
Parent terms: is a DNA helicase complex
